Relations of Homo sapiens TGIF2 in MSigDB transcription factor motif sets, through Pathway Commons

TGIF2 has its expression controlled by AHR; ARNT; ATF1; ATF2; ATF3; CREB1; EGR1; EGR2; EGR3; ELF2; ETS1; ETS2; ETV7; FOXO4; GABPA; GABPB2; GATA1; GATA6; HNF1A; IL10; JUN; LEF1; MAX; MAZ; MEIS1.
TGIF2 has its expression controlled by MYC; MYOD1; NF1; PITX2; REPIN1; RXRB; SMAD3; TCF3; TEAD1; TGIF1; ZEB1; ZIC1; ZNF384.